Organism: Homo sapiens
Source: DSigDB
Evidence: PubChem bioassay activity

Targets (15):
- AR (androgen receptor): Potency 23.9145 uM; AR Potency (uM) 32.2305 uM
- ATAD5 (ATPase family AAA domain containing 5): Potency 16.3535 uM
- ATXN2 (ataxin 2): Potency 19.9526 uM; Potency 35.4813 uM
- CBX1 (chromobox 1): Potency 22.3872 uM
- CYP19A1 (cytochrome P450 family 19 subfamily A member 1): Potency 29.8493 uM
- DRD1 (dopamine receptor D1): Potency 7.0795 uM
- EHMT2 (euchromatic histone lysine methyltransferase 2): Potency 29.9349 uM
- ESR1 (estrogen receptor 1): Potency 23.9145 uM; Ratio Potency (uM) 26.8325 uM
- HSPB1 (heat shock protein family B (small) member 1): Ratio Potency (uM) 32.228 uM
- MTOR (mechanistic target of rapamycin kinase): Potency 18.4927 uM
- NR1H4 (nuclear receptor subfamily 1 group H member 4): Ratio Potency (uM) 3.34889 uM
- NR3C1 (nuclear receptor subfamily 3 group C member 1): Potency 23.9145 uM
- PRKN (parkin RBR E3 ubiquitin protein ligase): Potency 16.3601 uM
- STK33 (serine/threonine kinase 33)
- TDP1 (tyrosyl-DNA phosphodiesterase 1): Potency 9.4411 uM; Potency 13.3359 uM; Potency 17.229 uM

Compound: nicardipine
